# SMAD3 21741376 ChIP-Seq HESCs Human

Organism: Homo sapiens
Source: Enrichr library ChEA 2022
Set type: target genes near binding peaks of a transcription factor in ChIP experiments
Resource: https://maayanlab.cloud/chea3/

Genes (984):
AATF ABCB11 ABCC12 ABCD4 ABHD4 ABRA ACAA2 ACOXL ACSM4 ACSS1 ACSS3 ACTA2 ACTN1 ADAM10 ADAM28 ADAMTS16 ADAMTS8 ADAMTSL1 ADAR ADARB2 ADCY2 ADRA2C AFAP1 AFF1 AFF3
AFP AGFG2 AGPAT3 AGTR1 AHNAK AKAP13 AKT2 ALDH18A1 ALDH1B1 ALG14 ALK ALKBH5 ALOX5AP ALPK2 ALPP AMOT ANGPT1 ANGPT2 ANGPTL2 ANK2 ANKDD1A ANKFN1 ANKRD1 ANKRD11 ANKRD44
ANKRD6 ANKS1B ANP32A AP4S1 APC APOA4 APOLD1 ARAP2 ARG1 ARHGAP18 ARHGAP22 ARHGAP24 ARHGAP26 ARHGEF11 ARHGEF4 ARID1B ARK2C ARL11 ARL4D ARMC7 ARX ASH2L ASPHD2 ASTN2 ATF3
ATL2 ATP12A ATP6V1B2 ATP8A1 ATPAF1 ATPAF2 ATXN7L1 AXIN2 B3GALT5 B4GALT4 BACE1 BAHD1 BAK1 BATF3 BBC3 BCAR3 BCAS1 BCAS3 BCAT1 BCL2L1 BCL9L BCR BDH1 BEND3 BHLHE40
BICC1 BICD1 BLCAP BLK BMI1 BMP2 BMP7 BTAF1 BTBD3 BTRC C1D C2CD3 C8B CACHD1 CACNA1B CACNA1D CACNA2D4 CADM1 CAMK2G CAMKK2 CAMTA1 CAPN14 CAPZA3 CASQ1 CAV1
CBX1 CCBE1 CCDC24 CCDC34 CCDC81 CCDC97 CCL2 CCM2 CCND3 CCNG1 CCNL1 CCT6B CD300E CD5 CD83 CDC27 CDC42EP3 CDH22 CDH23 CDH3 CDH4 CDKN2AIP CDKN3 CDYL CEP152
CEP55 CER1 CGNL1 CHAF1A CHAF1B CHI3L1 CHODL CHRM3 CHST11 CISD1 CLDN1 CLDN18 CLDN22 CLEC16A CLIC4 CLIP2 CLIP4 CMKLR1 CMTM3 CNDP2 CNGA3 CNGA4 CNNM1 CNTLN CNTNAP2
COBLL1 COG1 COL21A1 COL22A1 COL23A1 COL5A2 COMMD2 COMMD7 CORO2B COX7B2 CP CPE CPEB3 CPEB4 CPZ CRB1 CRIPTO CRTAM CSNK1E CST5 CTF1 CTNND1 CTSC CUBN CUEDC1
CXCR4 CYP24A1 CYP2A6 CYP2C19 CYP4B1 DAAM1 DAB1 DAB2IP DACT2 DARS2 DCLK1 DDIT4 DDIT4L DDX28 DDX47 DDX51 DDX6 DEXI DGKD DHRS3 DHX8 DIAPH3 DISP1 DLC1 DLGAP4
DMBX1 DMTF1 DNAJC15 DNMBP DOCK8 DOK5 DPH1 DPYSL2 DRD2 DSC1 DSCAML1 DST DTL DUSP13B DUSP5 E2F3 EDN1 EEA1 EFHD2 EFNA5 EGFL7 EGFLAM EHD3 EHF EHHADH
EIF4EBP1 ELMO1 ELOVL2 EMILIN2 ENC1 ENPEP ENSA ENTPD4 EOMES EPC2 EPHA2 EPHA4 EPHB3 EPS8 EPSTI1 ERICH1 ERP29 ERRFI1 ESX1 ETFB ETS1 ETS2 ETV3L ETV6 EVX2
EXOC6 EXTL2 EYA2 FAM114A2 FAM124A FAM131C FAM135B FAM161A FAM167A FAM171A1 FAM174B FAM184A FAR1 FAS FBN1 FBN2 FBXL17 FBXL3 FBXO21 FBXO34 FBXW4 FGD4 FGF1 FGF13 FGF17
FGFR2 FGGY FH FHOD3 FIBIN FILIP1L FLNB FLOT1 FLRT2 FLT1 FMN1 FMN2 FMOD FN1 FNBP4 FOXA2 FOXC1 FOXE1 FOXI1 FOXI2 FOXL2 FOXN4 FOXP2 FOXQ1 FREM1
FREM2 FRG2C FRY FSHR FST FZD1 FZD4 GAB2 GABRB3 GAD2 GADD45A GALNT10 GALNT7 GAS7 GATA3 GATA4 GATA6 GCNT1 GCNT2 GEMIN7 GFPT2 GJB3 GJB5 GLIPR2 GLT1D1
GLUL GMPPB GNA13 GNG2 GNG4 GOLGA7B GOT1 GPA33 GPC4 GPC6 GPD2 GPHB5 GPM6B GPR39 GPR45 GPR6 GPR78 GPX3 GRAP2 GREB1 GRIA1 GRIA3 GRIK3 GRIN2B GRIP1
GRPR GRSF1 GSC GSDMC GYG1 GYPE HAND1 HDAC9 HDDC2 HDGF HEATR6 HEMK2 HEXB HIC1 HMCN1 HMGA2 HNF1B HNF4A HNRNPH3 HNRNPM HOXB1 HOXD13 HRK HS3ST1 HS3ST2
HS3ST3A1 HS3ST3B1 HS6ST1 HSD17B4 HSPB8 HTT HYDIN IDO1 IDO2 IER3 IFNE IFNG IGBP1 IGSF21 IL12B IL17RA IL18R1 IL20RA IL22RA2 IL33R ILDR1 IMPG2 INO80C INO80D INPP4A
INTS7 IP6K1 IPMK IQCF3 IRF2BP1 ITGA5 ITGA6 ITGA9 ITGB1 ITGB6 JAKMIP1 JAKMIP3 JAZF1 KCNB1 KCNF1 KCNIP2 KCNMA1 KCNN2 KCNV2 KCTD1 KCTD6 KHDRBS3 KIAA1671 KIAA2012 KIF26B
KISS1 KL KLF4 KLF5 KLF6 KLF7 KLHL14 KLHL4 KLHL6 KMO LAMA3 LAMC3 LARP1 LCA5L LEFTY1 LEFTY2 LEPROTL1 LGI1 LGR5 LGR6 LHFPL2 LHX1 LHX8 LIFR LIPI
LLGL1 LMCD1 LMO1 LMX1A LMX1B LNX1 LRBA LRFN2 LRIG1 LRIG3 LRP8 LRRC2 LRRC37A LRRC43 LRRC8D LRRFIP1 LRRN1 LRTM1 LTBP2 LYPD6B LYZL1 LYZL2 LYZL4 LZTS1 MACC1
MADD MAF MAGEF1 MAGI1 MANBA MANBAL MANEA MAP2K6 MAP3K13 MAP3K14 MAP3K7 MAP3K8 MAP4 MAP7 MAPK10 MAT2B MATN2 MBD5 MCC MCCC1 MDH1 MEGF10 MEGF9 MEIG1 MEIS1
MESP2 MFAP3 MICAL2 MIXL1 MLLT10 MLYCD MMP20 MN1 MORF4L2 MPHOSPH6 MRC2 MRGPRX1 MRM1 MRPL15 MRPL46 MRPS11 MRPS15 MRPS18A MRPS23 MRPS25 MRPS6 MSH6 MSMB MUC20 MXI1
MXRA5 MYO10 MYO16 MYO1B MYO3B MYO5B MYOCD MYOF NARS2 NAV3 NBAS NBEAL2 NDFIP1 NDRG4 NDST2 NEBL NEDD4L NEDD9 NELL1 NENF NFASC NFATC2 NFYB NHERF1 NKAIN1
NLRP12 NMUR2 NNAT NOC4L NODAL NOS2 NOTCH1 NOX5 NPBWR1 NPM3 NPVF NR3C1 NR4A3 NRCAM NRG3 NRIP1 NRSN1 NRXN2 NSUN2 NTF3 NTM NTN1 NUAK1 NUAK2 NUMB
NXN NXT1 ODC1 OGDHL OR1M1 OR6B3 OR6V1 OTOS OVOL2 PABPC1 PACSIN1 PACSIN2 PALLD PAPOLA PAPSS1 PARVA PAX2 PAX6 PAX9 PBOV1 PCDH1 PCID2 PCSK2 PCTP PDCD4
PDE10A PDE4B PDE4D PDE8A PDHA1 PDLIM1 PDYN PDZD2 PDZK1 PDZRN3 PERP PFDN4 PGAP1 PHACTR2 PHC2 PIGM PIK3CG PIM1 PIPOX PIRT PITX2 PKD1L3 PLAGL1 PLAUR PLCB1
PLCH1 PLCZ1 PLEKHA7 PLEKHM3 PLN PLXNA2 PLXNA4 PMEPA1 PMFBP1 PMS1 PNO1 PNPLA1 PODXL POLG2 POLL POLR1A POSTN POU2F1 POU5F1 PPFIA4 PPIF PPM1D PPM1H PPP1R15B PPP1R16B
PRAP1 PRDM1 PRDM14 PRDX5 PRELID2 PREX1 PRICKLE2 PRIMA1 PRKCQ PRL PRLR PSKH2 PSMD6 PTPN13 PTPRE PTPRM PTPRO PTPRR PTPRT PXN PXT1 PYCR2 RAB17 RAB20 RAB25
RAB37 RAB5B RAI1 RALGPS1 RASAL2 RASGEF1B RASL11B RASSF10 RASSF3 RD3 REPS2 RFC5 RGMB RHOBTB3 RHOU RIPPLY1 RLF RNASE9 RNF19A RNF213 ROR1 ROR2 RPIA RPRM RPS6KC1
RRBP1 RREB1 RRP15 RTN4RL1 RUNX1T1 RXRG RYR3 S100A2 S100PBP S1PR3 SACK1F SACM1L SAG SALL1 SAMSN1 SCAMP1 SCD5 SCEL SCGB1A1 SDCCAG8 SDK2 SDSL SEC22A SEL1L SEMA3E
SEMA5A SEMA6D SEMA7A SERINC3 SERPIND1 SETBP1 SETD2 SEZ6 SFRP1 SGMS1 SH2D4A SH3BP5 SH3PXD2A SHB SHE SHQ1 SIPA1L1 SIPA1L2 SLAMF1 SLC13A3 SLC14A2 SLC1A1 SLC20A1 SLC20A2 SLC22A16
SLC24A4 SLC25A13 SLC25A19 SLC25A44 SLC28A3 SLC2A14 SLC2A9 SLC30A1 SLC30A7 SLC34A2 SLC35A3 SLC35A4 SLC35B3 SLC35F3 SLC35F5 SLC36A2 SLC38A2 SLC44A5 SLC46A3 SLC4A1AP SLC5A3 SLC6A20 SLC7A5 SMAD2 SMAD3
SMAD6 SMAD7 SMTNL1 SNRPF SNX11 SNX18 SNX7 SNX9 SOCS6 SOX17 SOX21 SP2 SPATA9 SPESP1 SPINT2 SPOCK3 SPPL3 SPRY2 SPRY4 SRC SRL SSBP3 ST3GAL2 ST3GAL4 ST3GAL5
ST6GAL2 ST8SIA1 ST8SIA4 STAP2 STARD13 STARD4 STAT4 STK35 STK38L STRN3 STT3B STX17 STX8 SULF2 SUPT7L SV2B SYNE1 SYNJ1 SYNM SYNPO SYNPO2L SYT2 TACC1 TAF1 TAF8
TAGLN2 TAL2 TANC1 TARBP1 TAS2R1 TBC1D14 TBC1D2 TBC1D22B TBC1D5 TBX3 TBXAS1 TCERG1L TCF4 TCF7L1 TCF7L2 TDRD10 TDRD3 TDRD7 TEDDM1 TESC TGFBR2 TH THEM4 THSD7B TIPARP
TIPRL TLR4 TLR5 TM6SF1 TMC1 TMC3 TMC5 TMED3 TMEM108 TMEM116 TMEM132B TMEM132D TMEM135 TMEM163 TMEM39A TMEM40 TMEM86A TMEM87B TMEM92 TMPRSS5 TMTC1 TNC TNFAIP8 TNFRSF8 TNFSF4
TNFSF8 TNIK TNIP1 TNK2 TNR TOMM20 TOMM7 TOX2 TP53I11 TP53TG5 TPK1 TPM1 TRAK1 TRAPPC9 TREH TRIB1 TRIM2 TRIM29 TRIM32 TRIM71 TRPA1 TRPM7 TRPV3 TSEN2 TSHZ3
TSKU TSPAN8 TTYH3 TXN2 TYRO3 UBAC2 UBIAD1 UCN3 UHMK1 ULK4 UPF3A UPK1B UQCRHL USP2 USP24 USP3 USP53 VANGL1 VASH1 VCAM1 VDAC2 VLDLR VPS13D VWA3B WDR1
WDR44 WDR75 WDR88 WNK1 WNT4 WSB2 WSCD1 WSCD2 WWC1 XDH XKR6 XPA XYLT2 YPEL2 ZBTB16 ZC3H12C ZHX2 ZMIZ1 ZNF114 ZNF148 ZNF18 ZNF184 ZNF202 ZNF385B ZNF516
ZNF532 ZNF608 ZNF630 ZNF648 ZNF670 ZNF695 ZNF830 ZNRF3 ZSWIM5

Study: PMID:21741376
